Organism: Danio rerio
Source: Gene Ontology annotations
Aspect: biological process
Evidence codes: IBA biological aspect of ancestor

Genes annotated directly (1):
- apom (apolipoprotein M): involved in, IBA

GO term: acute inflammatory response to antigenic stimulus
An acute inflammatory response to an antigenic stimulus. An acute inflammatory response occurs within a matter of minutes or hours, and either resolves within a few days or becomes a chronic inflammatory response.
Identifier: GO:0002438
Parent terms: is a inflammatory response to antigenic stimulus; is a acute inflammatory response
